Gene set: Cobalamin (Cbl) metabolism
Species: Homo sapiens
Database: Harmonizome dataset Reactome Pathways 2024
Link: https://reactome.org/PathwayBrowser/#/R-HSA-9759218
Set type: pathway
Association: protein-pathway associations from curated pathways
Measurement: association by literature curation

Genes (7):
MTRR MMAB MMADHC MTR MMAA MMACHC MMUT
